GO term: vacuole
Species: Nakaseomyces glabratus CBS 138
Database: Gene Ontology annotations
Description: A closed structure, found only in eukaryotic cells, that is completely surrounded by unit membrane and contains liquid material. Cells contain one or several vacuoles, that may have different functions from each other. Vacuoles have a diverse array of functions. They can act as a storage organelle for nutrients or waste products, as a degradative compartment, as a cost-effective way of increasing cell size, and as a homeostatic regulator controlling both turgor pressure and pH of the cytosol.
Identifier: GO:0005773
Parent terms: is a intracellular membrane-bounded organelle; part of cytoplasm
Child terms with annotated genes: storage vacuole (30); lytic vacuole (30); vacuolar membrane (18); vacuolar lumen (9)
Aspect: cellular component
Evidence codes: IEA electronic annotation

Genes annotated directly (1):
- CAGL0K06237g: located in, IEA

Further genes annotated to more specific terms (41):
ATG1, CAGL0A04675g, CAGL0B03619g, CAGL0D02508g, CAGL0D04708g, CAGL0D05852g, CAGL0E00649g, CAGL0E02607g, CAGL0E05148g, CAGL0E06226g, CAGL0E06556g, CAGL0F00495g, CAGL0F03223g, CAGL0F08987g, CAGL0G01430g, CAGL0G06138g, CAGL0G09020g, CAGL0H03729g, CAGL0H04961g, CAGL0H05533g, CAGL0I03652g, CAGL0J05104g, CAGL0K02761g, CAGL0K06347g, CAGL0L10604g,
CAGL0M00352g, CDR1, ENA1, FPS1, FTR1, HXT3, PEP12, PHM4, PHO8, PHO84, PMA1, RSB1, RSP5, VMA13, VPS27, YCF1
